regulation of ERK1 and ERK2 cascade (GO:0070372)
Caenorhabditis elegans, WormEnrichr library GO Biological Process 2018

Set type: genes annotated to a Gene Ontology biological process

Genes (30):
B0252.1 cam-1 daf-2 egl-15 F09A5.2 F09G2.1 F11E6.8 F59F5.3 flor-1 kin-15 kin-16 kin-23 kin-30 kin-36 kin-9 let-23 lin-18 old-1 old-2 R09D1.12 R09D1.13 scd-2 svh-2 vab-1 ver-1
ver-3 ver-4 W03A5.1 W04G5.10 Y50D4B.6
